Organism: Homo sapiens
Source: miEAA, miRPathDB GO Biological process mature

microRNAs (17):
- hsa-miR-101-3p
- hsa-miR-106a-5p
- hsa-miR-107
- hsa-miR-1207-5p
- hsa-miR-1252-3p
- hsa-miR-125a-5p
- hsa-miR-138-5p
- hsa-miR-145-5p
- hsa-miR-1471
- hsa-miR-16-1-3p
- hsa-miR-182-5p
- hsa-miR-185-5p
- hsa-miR-200a-3p
- hsa-miR-33a-5p
- hsa-miR-422a
- hsa-miR-624-3p
- hsa-miR-9-5p

microRNA set: regulation of stem cell proliferation
